germinal vesicle (GO:0042585)
Mus musculus, miEAA, GO Annotations indirect mature

microRNAs (1):
- mmu-miR-1264-3p
